Compound: WAY-239967
Species: Homo sapiens
Database: Probes & Drugs

Targets (18):
- ALDH1A1 (aldehyde dehydrogenase 1 family member A1): biochemical pActivity 4.5
- APBA1 (amyloid beta precursor protein binding family A member 1): biochemical pActivity 6.26
- BLM (BLM RecQ like helicase): biochemical pActivity 4.85
- CACNA1B (calcium voltage-gated channel subunit alpha1 B): biochemical pActivity 6.26
- FBXO3 (F-box protein 3): biochemical pActivity 5.45
- FFP: biochemical pActivity 4.5
- FTL (ferritin light chain): biochemical pActivity 4.45
- GAA (alpha glucosidase): biochemical pActivity 5.0
- HPGD (15-hydroxyprostaglandin dehydrogenase): biochemical pActivity 4.85
- KDM4E (lysine demethylase 4E): biochemical pActivity 5.3
- KMT2A (lysine methyltransferase 2A): biochemical pActivity 4.7
- MAPT (microtubule associated protein tau): biochemical pActivity 4.9
- MEN1 (menin 1): biochemical pActivity 4.7
- PHKA2 (phosphorylase kinase regulatory subunit alpha 2): biochemical pActivity 4.4
- PTK2B (protein tyrosine kinase 2 beta): biochemical pActivity 5.67
- TDP1 (tyrosyl-DNA phosphodiesterase 1): biochemical pActivity 5.45
- TGR: biochemical pActivity 5.0
- USP2 (ubiquitin specific peptidase 2): biochemical pActivity 4.55
